SEBOX (SEBOX homeobox)
Homo sapiens, ChEA3 tissue library, heart

Content: genes co-expressed with the factor in samples of this tissue

Co-expressed genes (300):
RP11-430L17.1, RNF113B, RP11-384B12.2, RP5-916O11.3, GPR151, RBMY2FP, SPMIP3, BNIP3P25, RP11-489M13.1, NOP56P3, IFIT1P1, RAF1P1, SLC10A2, C1GALT1P2, RP11-411G7.2, KCTD9P5, RP11-956A19.1, EIF5P1, ERVFRD-3, CTC-559E9.13, MAPRE1P1, PRAMEF1, DPRXP1, AC098826.4, HNRNPA1P50,
AC007394.3, ENO1P3, RP11-1174L13.2, RP11-548K12.10, AC002310.17, C3orf49, RP11-262M14.2, OLA1P1, MTATP6P15, YBX1P4, BRI3BPP1, BLZF2P, AC104297.1, RP11-298A10.1, RP11-366I13.3, RP11-667K14.8, AC016894.1, RP11-136F16.2, GAPDHP39, RP11-56B16.1, POTEB, RPL29P22, ATP1B3P1, AC108868.3, RP11-466F5.3,
RP11-777B9.1, WDR82P1, SUMO2P7, PABPC1P1, TNP2, MTND1P36, CFAP126, AP000281.1, DDX18P5, RP11-548K12.1, OR7E2P, RPL19P14, RP11-1109M24.14, AP000662.9, RP11-114F3.2, NHP2P2, RP11-802O23.4, L34079.2, RP11-215D10.1, RP1-232L22__B.1, IGKV1OR-2, OR10A2, RP11-90H3.1, NPM1P36, RCC2P4,
SEPTIN14P12, RP11-701I24.1, AMD1P2, RBMX2P1, MTCO2P15, MTCYBP3, MTND6P18, AC017078.1, FCF1P1, MTCO1P19, HSPA8P19, CHTF8P1, PRB1, RP11-241J12.3, HNRNPA1P25, RPL17P44, RP11-43D4.2, RP11-3D23.1, CASKP1, PLEKHG7, C10orf53, MRPS33P4, ARB2BP, RP11-751L19.1, RP5-1053E7.3,
RP11-874G11.1, RP11-182I10.2, RP5-882O7.4, TMPPE, MTND6P2, RP11-631M21.7, AP000357.4, EEF1B2P1, PRB4, PTTG3P, RP11-775J23.2, MTCYBP32, RP11-720N19.1, TBCAP2, RP5-933K21.2, RPS3AP39, RP11-106E7.1, EIF4BP8, RP1-127B20.4, NPM1P48, APOOP5, BCAP31P1, RP11-132G19.3, SPATA2P1, RP11-252I14.1,
MTND5P15, TNRC18P1, CDC42P6, RP11-812I20.2, SETP4, PIWIL3, ZNF415P1, RPL9P32, THAP12P3, VDAC1P11, CXADRP2, HMGB1P23, RP11-767L7.2, RP11-700P18.1, SNRPEP6, NDUFA9P1, ARF4P1, AC125238.2, RPEP1, RP11-280O24.3, RP11-72K17.2, HNRNPA3P10, NPM1P5, RCC2P6, NOL8P1,
CACNG3, CYLC2, RP11-525G12.1, OPRPN, MOS, YWHAZP5, MTND4P13, RPL29P11, CACYBPP2, PAX4, AC003080.4, RP11-391L3.5, PPIAP15, GCNT2P1, HMGB1P44, IL6STP1, GS1-257G1.1, TAF9BP1, ATP5MGL, RP1-169K13.3, AC073109.2, POM121L14P, MTCO3P42, RP11-409C19.2, GPR179,
RPS27AP3, OR4A1P, RP11-206F17.2, AC127070.1, AC093850.1, RP11-640N20.8, TMEM256P2, PPIAP6, ATP5PBP6, RP11-84H6.1, TAS2R9, RPS26P47, RPL12P44, MTND5P25, HNRNPA3P11, ZNF705G, ALG1L10P, ZBTB8OSP1, AC083862.6, AGKP1, UBE2CP1, SETP22, AKR1B10P2, SPATA31D4, RP11-445J14.1,
RP11-777J24.1, RP11-57B24.1, CHCHD4P5, NPM1P38, LL0XNC01-39B3.1, RCN1P1, MTND5P14, RPSAP13, RP11-546B8.5, HSPE1P26, RP11-170N16.2, RPSAP45, RP4-592A1.2, TAS2R10, FOSL1P1, RP11-390P2.2, XRCC6P5, ZNF355P, MTND5P26, RP11-367J7.4, TMEM225, CYP11B1, RP11-90D4.4, OR52B6, RPL3P10,
RP11-447H19.3, AC078899.1, RP11-173A8.2, RP1-224A6.8, C9orf152, USP17L3, POTEJ, UGT1A7, RPS17P13, FREM3, RPL17P43, RP11-493E3.1, RP11-529G21.3, RP4-591B8.2, PP2D1, RP5-966M1.4, CTD-2325A15.3, OR2BH1P, RPL7P25, HNRNPA1P10, AC092664.1, RP11-134K13.2, HSPA8P16, CTC-441N14.4, MTND2P26,
RP11-345I18.4, AC020983.5, HSPD1P16, HHIP, SERBP1P1, TNPO1P3, RPS23P8, NRCAM, AC007790.4, HNRNPA1P42, ST13P19, RP11-184I16.3, RP11-989E6.11, OR4A7P, RP11-30L15.4, RP4-775C13.1, RPL17P33, SUMO2P1, RP11-762B21.5, PPIAP13, TRPM1, R3HDM2P1, RP11-436M15.1, SPATA31D3, RPL5P9,
SOCS5P5, OR56B2, RP11-271C24.3, GAPDHP59, VPS35P1, AC018463.5, PPIAP11, RP11-256K7.1, RP11-801G16.2, SETP10, RP11-111F16.2, TAS2R46, AC026271.5, RP11-192M23.1, ZBTB8OSP2, RP5-967N21.7, CYCSP11, RP11-290L1.4, SCOCP1, AC083873.4, BNIP3P16, HNRNPA1P63, RP11-340I6.6, RP11-157L3.11, RP11-349G13.1
